Set: FGFR3 signaling in chondrocyte proliferation and terminal differentiation
Species: Homo sapiens
Database: Harmonizome dataset WikiPathways Pathways 2024
Link: https://www.wikipathways.org/pathways/WP4767.html
Set type: pathway
Association: protein-pathway associations from curated pathways
Measurement: association by literature curation

Genes (27):
- BMP4 (bone morphogenetic protein 4)
- SOX9 (SRY-box transcription factor 9)
- MAPK14 (mitogen-activated protein kinase 14)
- MAPK12 (mitogen-activated protein kinase 12)
- PTHLH (parathyroid hormone like hormone)
- FGFR3 (fibroblast growth factor receptor 3)
- THRA (thyroid hormone receptor alpha)
- CNP (2',3'-cyclic nucleotide 3' phosphodiesterase)
- MAPK11 (mitogen-activated protein kinase 11)
- RAF1 (Raf-1 proto-oncogene, serine/threonine kinase)
- MAPK1 (mitogen-activated protein kinase 1)
- MAP2K1 (mitogen-activated protein kinase kinase 1)
- SNAI1 (snail family transcriptional repressor 1)
- PPP2CA (protein phosphatase 2 catalytic subunit alpha)
- BMP2 (bone morphogenetic protein 2)
- CDKN1A (cyclin dependent kinase inhibitor 1A)
- RBL1 (RB transcriptional corepressor like 1)
- FGF18 (fibroblast growth factor 18)
- FGF9 (fibroblast growth factor 9)
- STAT1 (signal transducer and activator of transcription 1)
- MAPK3 (mitogen-activated protein kinase 3)
- NPR2 (natriuretic peptide receptor 2)
- MAPK13 (mitogen-activated protein kinase 13)
- IHH (Indian hedgehog signaling molecule)
- ATG5 (autophagy related 5)
- PTH1R (parathyroid hormone 1 receptor)
- MAP2K2 (mitogen-activated protein kinase kinase 2)
